mmu-miR-181d-5p
Mus musculus, RegNetwork

Targets (1039):
1700066M21Rik, 4921524J17Rik, A130010J15Rik, Abca1, Abca12, Acap2, Acer2, Acsl1, Acsm5, Actl6a, Acvr1c, Acvr2a, Adam11, Adam12, Adam22, Adam9, Adamts1, Adamts19, Adamts5, Adamts6, Adamtsl1, Adarb1, Adcy1, Adgrb3, Adgrl4,
Adm, Ado, Adrb3, Afap1, Aff1, Aff4, Afg3l2, Aftph, Agfg1, Agpat1, Ahnak, Akap6, Akirin1, Akirin2, Akt3, Alg13, Anapc16, Ank1, Ankfy1, Ankrd13c, Ankrd44, Ankrd50, Ankrd52, Ap1ar, Ap1s2,
Ap4e1, Apba1, Api5, Aplf, Aplp2, Apoh, Aqr, Arf3, Arf6, Arfgef2, Arhgef37, Arhgef7, Arih2, Arl5a, Armcx3, Arnt2, Arrb2, Arrdc3, Arrdc4, Arsj, Asph, Atf2, Atg5, Atp11a, Atp11c,
Atp1b1, Atp2a2, Atp2b1, Atp2b2, Atp6v1a, Atp8a1, Atp8b1, Atp8b2, Atxn1, B4galt1, B4galt4, Bach2, Baiap2, Baz1a, Baz2a, Baz2b, BC017612, Bcar3, Bcl2, Bcl2l11, Bcl6b, Bcl9, Bclaf1, Bcr, Bend3,
Bhlhe40, Birc6, Bod1, Bptf, Braf, Brd1, Brinp3, Brwd1, Btbd3, Btc, Btla, C1qtnf7, C2cd5, C77370, Ca11, Ca2, Cabs1, Cacna2d2, Cacnb2, Calm1, Camk2g, Camta2, Capza1, Card11, Card6,
Carm1, Cask, Cbfa2t2, Cblb, Cbx4, Cbx5, Cbx7, Ccar1, Ccdc160, Ccdc25, Ccdc88a, Ccn1, Ccnj, Ccnk, Ccp110, Cd163, Cd2ap, Cd4, Cd96, Cdc40, Cdc42bpa, Cdc50a, Cdh8, Cdk17, Cdk8,
Cdkl2, Cdkn2aip, Cdo1, Cds2, Cdx2, Cdyl, Cecr2, Celf2, Cenpb, Cep41, Cggbp1, Chd9, Chga, Chst2, Clasp1, Clec2m, Clint1, Clmn, Clock, Cluh, Cmpk2, Cnksr2, Cnksr3, Cnnm2, Cnot2,
Cnot6l, Cnr1, Cntn4, Cntnap3, Col16a1, Col5a2, Cops2, Cops8, Cpd, Cpeb1, Cpne2, Creb1, Crebrf, Crebzf, Crybg3, Csnk1g1, Csnk1g3, Csnk2a2, Cst6, Ctcf, Ctdspl, Cttnbp2nl, Ctxn3, Cul3, Cul5,
Cxadr, Cxcr3, Cyb5b, Cyld, Cyp1b1, Cyp7a1, D430041D05Rik, D630045J12Rik, D7Ertd443e, Dach1, Dazap2, Dcbld2, Dclk1, Dclk3, Dcun1d1, Dcx, Ddit4, Ddx3x, Defb20, Defb29, Dek, Dennd4c, Derl1, Desi2, Dgkb,
Dhx57, Dio2, Dip2c, Dlc1, Dlg2, Dlgap2, Dmrtc2, Dmtn, Dmxl2, Dnaja4, Dnajb5, Dnajc13, Dnajc7, Dnal1, Dock10, Dock4, Dock7, Dop1a, Dpf1, Dpp10, Dpysl2, Dr1, Drd1, Drosha, Dsc1,
Dtx4, Dusp10, Dusp12, Dync1i2, Dync1li2, Dynll2, E2f5, E2f7, Edem1, Eed, Eeig1, Eif2s1, Eif4a2, Elavl2, Elavl4, Elp4, En2, Entpd6, Entrep3, Epc1, Epc2, Epgn, Epha2, Epha4, Epha7,
Eps15, Eps8, Ereg, Erf, Ergic2, Esm1, Esr1, Etf1, Etnk1, Ets1, Etv6, Evx1, Eya1, Eya3, F830045P16Rik, Fam120c, Fam133b, Fam3c, Fam53c, Fam81a, Fat3, Fbxl12os, Fbxl3, Fbxo11, Fbxo33,
Fgf12, Fgf7, Fgfr2, Fgfr3, Fhip1a, Fhip1b, Fign, Fkbp1a, Flt1, Fmnl2, Fmr1, Fndc3a, Fndc3b, Fnip2, Fos, Foxb1, Foxk1, Foxp1, Fryl, Fut8, G3bp2, Gabra1, Galnt1, Galnt16, Galnt7,
Gapvd1, Gas5, Gata6, Gcc2, Gda, Gdap1, Gdi1, Gdpd1, Gdpd2, Gfpt1, Ghsr, Gid4, Gigyf1, Glcci1, Gls, Gm5142, Gnao1, Gnaq, Gng2, Golga1, Gpbp1, Gpc6, Gpcpd1, Gpd1l, Gpm6a,
Gpr22, Gpsm1, Grb10, Greb1l, Gria2, Grik2, Grk2, Grk6, Grm1, Grm5, Grm7, Gse1, Gskip, H13, H3f3a, Hand2, Hbs1l, Hck, Hcn2, Heca, Hexim1, Hey2, Hic2, Hipk1, Hlf,
Hmbs, Hmgb2, Hook2, Hopx, Hoxa1, Hoxa11, Hprt1, Hs2st1, Hs6st2, Hsp90b1, Hspa5, Htr1a, Htr2a, Hycc2, Hyou1, Id2, Idh1, Ifrd2, Igdcc3, Igf2bp2, Igf2bp3, Igsf11, Il1a, Il3, Il6,
Il7, Ilf3, Ing5, Ino80, Ino80d, Inpp5a, Ipmk, Ipo5, Ipo8, Ippk, Iqsec2, Irf2bpl, Itga1, Itga3, Itm2a, Itsn1, Jade2, Jarid2, Jdp2, Kank1, Kat2b, Katnbl1, Kbtbd8, Kcna4, Kcnc2,
Kcnh1, Kcnk10, Kcnma1, Kcnq5, Kcns2, Kctd8, Kif3b, Kitl, Klf15, Klf6, Klhl1, Klhl2, Klhl29, Klhl42, Klhl5, Kmt2a, Kmt2b, Kmt2c, Kpna1, Kpnb1, L1cam, Larp4, Lats1, Lbr, Lclat1,
Lcorl, Lemd3, Lgalsl, Lhx6, Lhx9, Lif, Limch1, Lin28a, Lin28b, Lin7a, Lin7c, Lmbrd2, Lmo1, Lmo3, Lmx1a, Lonrf1, Lpp, Lrba, Lrch1, Lrig2, Lrp12, Lrp4, Lrrc32, Lrrc57, Lrrn1,
Luzp1, Lyrm1, Lyrm4, Macir, Maea, Mamdc2, Man2a1, Manba, Manea, Map1a, Map1b, Map2k1, Map3k10, Map4k4, Map7d1, Mapk1, Mapre2, Mapt, Marcks, Mat2a, Mb21d2, Mbd5, Mblac2, Mbnl1, Mbnl2,
Mboat1, Mboat2, Mbtps2, Mcc, Mcl1, Mecp2, Med12l, Med26, Med8, Meikin, Mepe, Met, Metap1, Mex3a, Mex3b, Mex3c, Mfng, Mfsd6, Mga, Mier3, Miga2, Mink1, Mip, Mlf1, Mmp14,
Mmrn1, Mogs, Mospd1, Mrpl13, Msantd3, Msi2, Mtcl1, Mterf3, Mtf1, Mtf2, Mtmr12, Mtpn, Mturn, Muc19, Myb, Mybl1, Mybpc1, Mycbp2, Myh10, Myo1c, Myof, Naa50, Nacc2, Nav2, Nbea,
Ncald, Ncbp1, Ncoa2, Ndrg2, Ndufaf2, Nedd4l, Negr1, Neo1, Nfat5, Nfatc2ip, Nfx1, Ngly1, Nhsl1, Nipal4, Nipbl, Nkain2, Nkap, Nlk, Nlrp4b, Nmnat2, Nmnat3, Nnt, Nol4, Nol8, Notch2,
Nova1, Npcd, Npepps, Nptn, Nptxr, Nr1d2, Nr1h4, Nr2c2, Nr3c1, Nr6a1, Nrep, Nrp2, Nrxn1, Nsmaf, Ntaq1, Nufip2, Nwd1, Ogt, Olfm1, Olfm3, Onecut2, Oog3, Osbpl3, Osbpl6, Osbpl8,
Otud4, Otud7b, Pabir2, Pacs2, Pafah1b1, Pafah1b2, Pak4, Pak5, Pakap, Palb2, Pals1, Pam, Papolg, Paqr3, Pawr, Pax9, Pbsn, Pbx1, Pcdha1, Pcdha10, Pcdha11, Pcdha12, Pcdha2, Pcdha3, Pcdha4,
Pcdha5, Pcdha6, Pcdha7, Pcdha8, Pcdha9, Pcdhac1, Pcdhac2, Pcnp, Pdap1, Pde1c, Pdgfra, Pdhx, Pdia6, Pdik1l, Pdk4, Peak1, Per2, Pgbd1, Pgm5, Phactr1, Phactr2, Phaf1, Phc3, Phf14, Phf2,
Phf20l1, Phf3, Phlda1, Phox2b, Phtf2, Pi4k2a, Pi4k2b, Pias3, Picalm, Pigo, Pik3r3, Pitpnb, Pknox2, Pla2g4a, Plcg1, Plcl2, Plekha3, Plekhh3, Plekhj1, Plk2, Plpp3, Plppr4, Plxdc2, Plxnc1, Pmaip1,
Pnisr, Pnma8a, Pnrc2, Podxl, Pom121, Pon1, Pon2, Ppfia1, Ppip5k2, Ppm1b, Ppm1k, Ppp1r3a, Ppp1r3c, Ppp3r1, Pramel39-ps, Prdm4, Prickle2, Prim1, Prkaa1, Prkag2, Prkar2b, Prkcd, Prkra, Prl3c1, Prl6a1,
Prlr, Prom2, Pros1, Proser1, Prox1, Prrc2c, Prtg, Psap, Psen2, Psmf1, Pspc1, Ptbp2, Ptbp3, Pten, Ptgr3, Ptpn9, Qki, Qser1, Rab11a, Rab11fip2, Rab6b, Rab8b, Rabgef1, Rad21, Rad23b,
Rai1, Rala, Ralgapb, Ran, Rap1b, Rapgef2, Rasa2, Rasl10a, Rasl10b, Rasl2-9, Rassf1, Rassf10, Rassf8, Rbbp6, Rbbp7, Rbm22, Rbm25, Rbm26, Rbm27, Rbm47, Rbpj, Reck, Reps2, Resf1, Rex2,
Rgma, Rgs14, Rhoh, Rimklb, Rin2, Rlf, Rlim, Rmnd5a, Rnase9, Rnf145, Rnf150, Rnf169, Rnf34, Rnf6, Rnmt, Robo2, Rorb, Rps6ka6, Rps6kb1, Rragc, Rsbn1, Rsf1, Rspo2, Rsrp1, Rtcb,
Rubcn, Runx1, S1pr1, Sall4, Samsn1, Samtor, Sbno1, Scai, Scamp2, Scgb1c1, Scgb3a2, Schip1, Scoc, Sec11a, Sec24a, Sec24c, Sec31b, Sel1l, Selenof, Selenoi, Sema4c, Sema4g, Sema6d, Senp1, Senp2,
Septin11, Septin3, Septin8, Sertad2, Sfmbt1, Sfxn5, Sgpp1, Shoc2, Sik3, Sim1, Sin3b, Sipa1l2, Sirt1, Six2, Six4, Slc19a2, Slc24a3, Slc25a25, Slc25a32, Slc25a36, Slc25a37, Slc25a53, Slc2a3, Slc30a1, Slc30a7,
Slc35e4, Slc35f3, Slc37a1, Slc38a2, Slc8a1, Slc9a6, Slf2, Slitrk1, Slitrk2, Slmap, Smad7, Smap1, Smg7, Snai2, Snn, Snrpa1, Sos1, Sowaha, Sox5, Sox6, Sp1, Spag9, Spata16, Spata9, Spdl1,
Specc1l, Spire1, Spry4, Spsb4, Spty2d1, Srpk2, Srsf7, Ss18l1, Ssx2ip, St8sia3, St8sia4, Stag1, Stc1, Stim2, Stxbp6, Syncrip, Syne1, Synpr, Syt3, Tab3, Tada1, Taf2, Taf9b, Tanc2, Taok1,
Tardbp, Tbc1d1, Tbc1d4, Tbl1x, Tbl1xr1, Tbpl1, Tcerg1, Tcf7l2, Tchhl1, Tcim, Tent4b, Tgfbi, Tgfbr1, Tgfbr3, Tgif2, Thbs4, Thoc2, Thrb, Tia1, Timd4, Timm17b, Timp3, Tlr4, Tm2d2, Tm9sf3,
Tm9sf4, Tmed4, Tmed8, Tmem116, Tmem127, Tmem144, Tmem151b, Tmem165, Tmem167b, Tmem168, Tmem178b, Tmem62, Tmem71, Tmem87b, Tmem94, Tmem9b, Tnf, Tnfaip1, Tnfrsf11b, Tnfsf11, Tnik, Tnrc6b, Togaram1, Tom1l1, Tomm70a,
Tox, Tpx2, Trak1, Trim2, Trim3, Trim44, Trim71, Trpa1, Trpm3, Tsc22d2, Tsga10, Tsn, Tspan13, Ttbk1, Ttc39b, Ttk, Tulp4, Txndc12, Ube2h, Ube2l3, Ube2n, Ube3c, Ube3d, Ubl3, Ubn2,
Ubp1, Ubtf, Ugt8a, Unc5a, Usp33, Usp42, Usp46, Uty, Vcan, Vps50, Vrk3, Vsx1, Wapl, Wasl, Wdr20, Wdr37, Wdr82, Wfdc13, Whamm, Wnk1, Wnt9a, Wsb1, Wtap, Xiap, Xk,
Xpo7, Yipf6, Yod1, Ythdc2, Ythdf2, Ythdf3, Ywhag, Yy1, Zbtb24, Zbtb34, Zbtb4, Zbtb41, Zbtb43, Zbtb7a, Zc3h11a, Zc3h6, Zc3h7a, Zcchc2, Zdhhc21, Zdhhc3, Zdhhc6, Zdhhc7, Zeb2, Zfand6, Zfc3h1,
Zfhx3, Zfhx4, Zfp14, Zfp207, Zfp212, Zfp280d, Zfp286, Zfp36l1, Zfp36l2, Zfp449, Zfp568, Zfp600, Zfp607b, Zfp618, Zfp619, Zfp622, Zfp655, Zfp664, Zfp697, Zfp704, Zfp800, Zfp820, Zfp872, Zfp90, Zfp941,
Zfp942, Zfp949, Zfp975, Zfp976, Zfp979, Zfp980, Zfp982, Zic2, Zic3, Zmynd11, Zscan12, Zswim2, Zxdb, Zzz3
